MALAT1
Homo sapiens, miEAA, NPInter precursor

microRNAs (27):
- hsa-mir-101-1
- hsa-mir-1244-3
- hsa-mir-137
- hsa-mir-148a
- hsa-mir-148b
- hsa-mir-150
- hsa-mir-181c
- hsa-mir-181d
- hsa-mir-194-2
- hsa-mir-206
- hsa-mir-216b
- hsa-mir-222
- hsa-mir-24-1
- hsa-mir-29c
- hsa-mir-30c-1
- hsa-mir-32
- hsa-mir-320a
- hsa-mir-411
- hsa-mir-421
- hsa-mir-448
- hsa-mir-451a
- hsa-mir-548ac
- hsa-mir-6124
- hsa-mir-6766
- hsa-mir-6807
- hsa-mir-6838
- hsa-mir-98
